Gene list: SWI/SNF superfamily-type complex (GO:0070603)
Species: Saccharomyces cerevisiae
Database: YeastEnrichr library GO Cellular Component 2018
Set type: genes annotated to a Gene Ontology cellular component

Genes (19):
- ARP7 (Arp7p)
- ARP9 (Arp9p)
- HTL1 (Htl1p)
- LDB7 (Ldb7p)
- NPL6 (Npl6p)
- RSC1 (RSC subunit protein RSC1)
- RSC2 (Rsc2p)
- RSC3 (Rsc3p)
- RSC30 (Rsc30p)
- RSC4 (Rsc4p)
- RSC58 (Rsc58p)
- RSC6 (Rsc6p)
- RSC8 (Rsc8p)
- RSC9 (Rsc9p)
- RTT102 (Rtt102p)
- SFH1 (Sfh1p)
- SNF5 (Snf5p)
- STH1 (RSC chromatin remodeling complex ATPase subunit STH1)
- SWP82 (Swp82p)
